# Naive B cell, Pancreatic islet

Organism: Mus musculus
Source: CellMarker 2.0
Tissue: Pancreatic islet
Condition: normal

Marker genes (1):
- Ms4a1 (membrane-spanning 4-domains, subfamily A, member 1): experiment (PMID 31740819)

Cell Ontology: CL:0000788
Papers: Fast, sensitive, and accurate integration of single cell data with Harmony. Nature methods 2019 (PMID 31740819)
